Organism: Homo sapiens
Source: miEAA, miRTarBase mature

microRNAs (8):
hsa-let-7b-5p, hsa-miR-1207-5p, hsa-miR-124-3p, hsa-miR-152-3p, hsa-miR-152-5p, hsa-miR-22-3p, hsa-miR-324-3p, hsa-miR-506-3p

microRNA set: CD151
